# GO0046328 regulation of jnk cascade

Organism: Mus musculus
Source: miEAA, miRWalk GO mature

microRNAs (15):
- mmu-let-7b-5p
- mmu-miR-133a-3p
- mmu-miR-136-5p
- mmu-miR-149-5p
- mmu-miR-15a-5p
- mmu-miR-1a-3p
- mmu-miR-223-3p
- mmu-miR-26a-5p
- mmu-miR-30d-5p
- mmu-miR-30e-5p
- mmu-miR-324-3p
- mmu-miR-425-5p
- mmu-miR-541-5p
- mmu-miR-758-3p
- mmu-miR-7b-5p
